Organism: Gallus gallus
Source: Gene Ontology annotations
Aspect: molecular function
Evidence codes: IBA biological aspect of ancestor; IEA electronic annotation

Genes annotated directly (1):
- CHST4 (carbohydrate sulfotransferase 4): enables, IEA; IBA

GO term: lysine-tRNA ligase activity
Catalysis of the reaction: ATP + L-lysine + tRNA(Lys) = AMP + diphosphate + L-lysyl-tRNA(Lys).
Identifier: GO:0004824
Synonyms: lysyl-tRNA synthetase activity
Parent terms: is a aminoacyl-tRNA ligase activity
